Disease: familial focal epilepsy with variable foci
Species: Rattus norvegicus
Database: Rat Genome Database disease ontology annotations
Description: A focal epilepsy that is characterized by focal seizures, with seizure onset in a discrete area of the brain including the temporal, frontal, parietal, and occipital lobes, with focal seizures arising from different cortical regions in different family members.
Identifier: DOID:0081420
Synonyms: DEPDC5-related epilepsy; FFEVF; FPEVF
Parent terms: is a autosomal dominant disease; is a focal epilepsy
Child terms with annotated genes: familial focal epilepsy with variable foci 1 (5); familial focal epilepsy with variable foci 2 (3); familial focal epilepsy with variable foci 3 (1); familial focal epilepsy with variable foci 4 (1)
Evidence codes: ISO sequence orthology

Genes annotated directly (4):
- App (amyloid beta precursor protein): ISO from ClinVar PMID:25741868
- Depdc5 (DEP domain containing 5, GATOR1 subcomplex subunit): ISO from ClinVar PMID:16199547
- Nprl2 (NPR2-like, GATOR1 complex subunit): ISO from ClinVar PMID:25741868
- Nprl3 (NPR3-like, GATOR1 complex subunit): ISO from ClinVar

Further genes annotated to more specific terms (4):
- Scn3a (sodium voltage-gated channel alpha subunit 3)
- Clcn2 (chloride voltage-gated channel 2)
- Npr2 (natriuretic peptide receptor 2)
- Clcnkb (chloride voltage-gated channel Kb)
